NAC076 (AT4G36160) (part 3 of 4)
Arabidopsis thaliana, AGRIS AtRegNet

DAP-seq targets, PMID 27203113, continued:
AT5G24570, AT5G25260, CYP71B27, AT2G39000, EMB2758, AGP21, AT4G27290, AGP6, PFA-DSP3, GK-1, PHE1, RIP4, EIF3E, UGP1, AT2G44230, AT3G31460, AGD8, RDR1, AT3G42230, CYP705A4, UBA 2, AT4G39020, AT3G01319, MFDX2, GLE1,
AT2G27130, HEMA2, AT4G19550, PI, MAKR1, MIR399c, GulLO3, AT5G53710, AT1G59880, AT4G33590, SCAMP3, MPK12, AT5G20450, AT1G60095, CYP89A2, AT3G45680, NAT7, VSR2, RIPK, AT1G27050, AAP2, AT3G13594, HTB2, AT2G12770, AT5G61350,
AT3G51265, RSH3, AT3G13590, AT2G13274, AT3G43522, AT5G57345, AT5G57610, AT1G75400, TRM14, MRH1, AT5G57391, GATA1, IDH1, AT1G35330, AT3G51120, AT1G34490, AOX2, AT2G41745, AT5G37490, AT3G17890, AT3G26580, NIK3, AT2G40270, AT3G21781, AT4G32924,
AT1G61095, AT5G05050, AT1G72410, PAP18, AT5G08010, CHX27, AT1G36230, AT4G35680, GLTP3, AtIPCS3, SPHK1, TBL3, AT4G03460, XBAT34, AT2G04036, AT3G47660, AT1G52820, AT5G42830, FRO5, AT1G67130, AT4G28460, AT4G19420, AT1G28620, AT1G54035, AT5G59260,
CIPK4, PER64, CRR28, AT4G08056, AT3G29578, AT3G05830, ADL6, AT1G66855, AT3G07070, CRK41, WRKY47, AT5G57040, AT3G57930, MIR156h, AT3G53990, AT1G61330, AT1G29450, MC5, AT5G63520, AT5G22430, MAT3, AT4G12790, IQD5, ACS9, AT3G56740,
AT4G26170, AT1G49570, AT1G49560, AT5G13230, MMZ2, AT4G07454, AT3G05280, AT4G18540, AT1G53290, AT5G43000, AT4G36850, AT2G34240, AT3G51670, NSH4, BGAL10, AT2G26750, AT2G32360, AT3G44091, AT3G42886, AT1G03990, AT5G53815, AT3G15860, AT4G24170, FKBP13, AT5G07640,
AT2G17010, AT5G46500, AT4G16100, FAR8, THA1, AT3G46360, AT4G04120, AT5G42568, AT1G78620, AT5G03990, AT5G24316, AT1G74010, AT1G67520, AT2G07635, MIF3, GPX6, AT5G39000, AT1G27690, AT4G08090, RAV2, AT4G26980, AT1G53640, AT4G30770, AT1G67910, AT3G60560,
AT1G02710, AT3G26930, AT2G24460, HRS1, AT5G57720, GL2, NDF5, PUB54, ZIP5, ACP1, EMF1, AT5G17120, AT1G48405, AT1G22490, THI2.1, AT5G03380, AT3G47330, AT3G47030, AT4G08596, HMG1, AT3G08870, DEG3, EGY1, AT5G45630, AT4G16095,
AT5G05140, AT3G05170, AT3G45390, AT2G01460, RABC2A, UNE5, ARABIDILLO-1, NAC074, AT1G71360, AT2G09994, AT2G01440, SLAH2, AT1G61440, AT1G08340, AT1G54790, MPK20, AT3G53402, AT2G25409, AT1G23040, PMEAMT, AT2G43255, SRS, AT1G56230, CCR1, AT5G48750,
AT3G29060, CHLI1, AT5G37250, AT1G29460, AT1G30670, AT4G39880, AT4G10060, AT3G03670, ALATS, AT5G44260, HAP13, AT3G26910, CYP71B10, emb1579, AT5G43790, AT3G46860, AT2G46140, AT3G22870, AT1G54600, AT1G20100, HSFA6A, AT5G35170, AT1G10810, MSS1, AT1G76590,
AT5G10290, AT5G36280, AT4G20190, AT1G03580, AT1G11110, AT1G01390, AT1G61960, CTL2, AT5G57170, NAC050, AT2G45300, HB24, AT1G23000, PSBO1, RBCS2B, AT2G21980, WRKY10, STY2, ARFA1F, AT3G10750, ABCA1, AT1G43140, CIP1, AT3G47940, AT4G04545,
SRO4, GPAT8, MYB84, AT3G19615, AT5G37310, ACS11, AT4G05380, pde194, AT2G15840, AT2G38365, IDD16, AT4G01130, CR88, AT1G69572, JAL23, AT5G27870, ERD7, NAC100, MYB46, AT2G41380, AGO3, AT3G10350, AT2G28780, AT3G12730, AT4G14225,
TPPF, AT5G53740, AT2G48100, ATL1F, NIT1, AT1G23510, HEXO3, AT5G25440, AT4G04380, WAKL1, AT1G13485, AT5G01890, AT4G36520, AT1G80620, MIR160c, AT2G44780, AT1G72090, AT1G78780, AT1G68845, bZIP68, AT1G54070, AT5G44562, RRC1, AT1G38430, NAP,
SCI1, ATG13, YKT61, AT2G33000, AT4G02800, CER3, HB2, AT4G01810, AT1G16560, AT2G25130, AT3G15350, EBS1, AT5G02450, BCS1, AT4G20430, AT3G57030, AT2G02370, AT5G19440, AT1G07850, AT4G16165, FLA17, XIJ, AT3G05980, AT5G37230, AT2G01870,
AT3G57580, AT2G06910, ABCB2, AT1G26390, CYP78A5, TPS1, AT4G31180, AT1G79570, AT5G66390, AT1G76630, AT1G53550, AT5G25320, AT3G15110, AT3G15610, FAO3, IKU2, AT5G62065, LPA19, AT3G13898, AT3G42713, HDG7, NRT1.8, AT1G02630, AT5G44960, AATP1,
BNQ2, AT3G49190, CBL7, J11, VATG3, AT1G32680, AT4G08540, AT1G07500, DOGT1, AT2G27310, IRX14, AT5G34832, TGH, AT3G46490, AT5G38490, AT2G04820, RMR1, PATL1, AT5G53050, AT4G16748, FER3, MIR169h, AT4G09120, AT5G28635, Erv1,
ARR3, AT5G53030, AT5G62570, AT2G29620, INT2, CRK40, AT1G21080, AT5G06280, ABCB14, RLP5, AT4G08053, ARAC5, PHT1;8, AT1G50470, AT3G05130, KNAT7, AT5G01215, AT3G57840, ERF7, FAF1, AT1G64035, AT3G53490, AT4G34220, NRT2.6, AT5G06220,
AT3G29755, HINT4, COL1, AT4G22250, RHD1, AT3G44717, AT2G36854, AT3G20270, AT1G72920, AT5G22460, AT1G33709, AT5G59050, AT5G26740, MGP4, AT5G29031, SAH7, CIPK17, AT5G22540, AT3G14480, SAUR26, AT4G00840, EXPA10, GA1, AT5G33806, TRM28,
AT2G38695, AT1G11940, ISI1, AT4G16410, MEE13, AT4G06748, AT3G32925, AT1G58390, AT1G31300, AT4G33985, AT3G07570, AT3G04660, GRF11, CRCK2, TRX5, AT1G77780, AT5G15000, AT1G61060, AT1G10880, CYP71B23, AT3G15940, AT2G44770, AT5G24915, AT3G61920, MYB99,
AT3G18720, AT1G77930, AT5G10620, AT1G12600, AT1G34042, AT2G29800, AT3G26470, BGLU15, RH8, AT5G31314, NodGS, TPPB, AT3G56050, AT1G31780, AT1G57790, NRT1.1, AT4G20100, AT1G50450, AT3G53580, WRKY57, UGT72E1, HB-7, AT5G21950, ERF12, AT5G22960,
AT3G43867, CYP708A3, AT1G04720, LCR32, AT2G35900, MLO6, AT1G61770, AT1G22560, SERAT1;1, AT5G56390, EXO70B2, AT1G76280, AT4G13840, B120, AT5G59110, AT2G44930, AT5G14980, AT3G23020, CAN, AT3G11390, AT5G59650, AT5G13070, AT3G14240, AT3G22600, SIP4,
AT1G30780, AT1G62320, AT5G53490, AT2G19540, AT3G45252, AT3G24216, SCE1, MDH, RAP2.4, AT5G52680, AT4G17660, AT1G24250, AT1G32470, FMA, FRA1, AT4G18970, AT1G34046, AT2G34060, BG5, PYL2, AT2G44500, AT3G32031, AT3G58140, AT2G19780, UBP17,
AT5G34852, HSP18.2, EMB2279, AT1G28100, AT1G12320, CW7, AT1G10385, CSY2, MLO15, AT5G21030, EGL3, AT2G18370, RLP26, AT3G27630, AT5G35640, AT3G30170, GIP2, PUM21, AT5G44500, GA2OX5, AT2G22650, 5PTase12, AT5G45230, SWEET12, AT1G28660,
ZAT6, NAC083, AT1G12080, NDB3, AT5G59240, AT4G18630, TCL2, AT5G10745, AT1G75590, MYB39, ATXR6, JAL34, AT5G03810, LPR2, CXE5, AT2G45040, AT1G65875, CAT3, TIM17-1, UBQ10, AT1G51410, AT1G31485, AT4G07770, EMB1030, BZIP24,
AT1G14890, AT1G76290, AT5G50230, AT5G55100, AT1G22860, ATSRL1, PRMT10, HDA18, CRK37, AT5G45973, AT5G05350, AT4G08190, AT1G76892, AT5G16100, SDG40, AT5G24810, HMA2, AT5G14230, sks11, AT3G25570, AT1G51980, CYP96A1, TRZ1, PDLP1, SCY1,
CSLC04, AT4G28430, AT4G27190, ABCF4, CKB3, AT2G38950, AT5G35250, AT2G38920, AT3G48237, AT3G59270, ELF7, SNRK2-8, AT5G03495, KT1, AT5G42850, AT4G27610, SIP1, AT4G33565, AT1G10340, AT3G45570, AT3G51730, AT2G41473, ABCG2, AT4G01455, AT3G13229,
XPO1A, AT5G27900, AT5G60240, AT3G24240, AT2G25040, AT5G44820, AT3G03852, AT3G42645, KCS6, AT1G06890, AT2G28690, AT2G31700, AT1G30795, RLP55, PUP1, AT5G59540, AT5G49920, COL2, AT2G48030, AT5G26760, AT1G32760, SON1, AT5G28773, LOX1, AT1G54980,
AT4G26940, AT5G65920, AT4G07460, AT2G03980, AT1G78110, HCEF1, AT5G42560, RLP7, TCH2, HIR2, AT2G24080, AT4G35030, AT1G22700, AT2G14500, AT1G70250, AT3G51330, UGT73C6, AT1G27213, AT3G33121, FAC19, GRF5, AT3G50280, NAC032, MAA3, AT2G45220,
AT1G49960, AT4G17580, AT3G49810, ASL1, MIR838, AT1G76920, AT1G18486, ABCG23, AT2G41750, AT3G13480, AT5G10110, AT4G29260, PGR5, AT4G12240, SPT, emb1138, AT1G74910, BGAL7, AT3G50835, AT3G30813, AT5G25340, MSL6, AT3G49305, AT3G04150, PSBY,
AT4G39240, EDA35, AT1G11090, MSL4, QWRF4, CCH, AT3G05910, U6acat, AT3G02840, STRS1, AT5G44416, AT5G55510, AT5G64640, RPN1B, LOG3, AT1G33813, NIP1, AT4G14650, EXPA24, AT5G45020, ERF104, AT1G75730, LOV1, AT4G07740, AT1G51970,
ABC4, SBT3.3, AT2G06240, FRK1, G3Pp3, WRKY23, AT3G09510, AT4G18260, AT5G64855, CIP8, AT2G18860, AT5G17360, AT4G17565, AT2G42370, AT1G72480, AT1G34575, AT3G15260, AT5G39080, AT5G11140, AT5G14090, AT2G04940, AT1G09660, AT4G05071, AT3G06990, GNA1,
AT1G28260, AT3G48550, AT3G28560, AT1G06020, AT4G38080, MCT1, AT3G05150, AT2G38646, AT5G55150, CRF4, AT1G60890, TPR16, AT5G44940, AT1G03660, AT2G33855, AT5G38005, AT1G65483, AT1G77500, AT3G63320, PWD, AT3G50230, AT5G38930, SCPL32, AT1G10160, AT4G22065,
AT3G23310, SULTR1;2, AT5G07760, AT4G06491, LBD14, AT1G05270, AT1G48422, AT4G08038, AT1G44542, ABCG39, AT1G68280, AT4G37420, AT5G25590, AT3G57250, AT4G06700, MDHAR, AT3G15240, SCPL34, AT4G23900, CAD1, AT2G24130, MEE55, AT1G33230, AXS2, CYCD3;1,
PUP19, AT1G17350, LAC11, AT5G14790, AT2G38510, AT1G43040, CYP86C1, MYB30, AT5G23710, AT3G17225, AT5G35400, AT5G04460, LCR80, APT2, AT1G41880, AT2G41930, AT1G56400, DJ1C, AT1G33265, AT5G36260, AT5G18910, SEC, AT5G19760, AT1G35570, GCL2,
scpl30, AT5G42660, AT3G31935, ARF10, PRA1.G2, AT5G14690, AT5G61490, UGT85A2, MRPL11, CSD2, AT1G69252, AT3G56760, CYP71B5, ESC, ARO4, AT4G29620, AT1G23770, AT5G26200, AT2G28130, AT1G19200, AT4G38100, GIK, AT5G45850, AT5G61100, LHCB4.3,
AT1G30180, DREB19, JLO, SDH2-3, AT3G53235, MYB17, AT2G31220, RBCS1B, AT2G17845, AT5G07810, AT5G09850, AT5G63960, AT1G79640, AT4G16810, AT5G40410, SP1L5, AT5G54370, AT5G27860, AT4G35025, AT1G68730, AT1G67865, AT4G37510, ALE1, AT1G28120, cPT8,
AT5G14890, AT2G19120, DOF1, AT1G06148, AT4G12370, AT5G01445, LHCB2.1, AT1G68380, AT3G03440, AT5G17540, AT1G60150, AT2G41445, RUXF, AT4G30180, AT3G11580, AT2G29930, LCR35, MAMI, AT2G44220, AT5G14990, AT2G34380, AT5G42680, AT5G33406, BAM6, AT1G62305,
MGT5, CYP96A7, AT1G60330, CHIL, AT1G48870, IAA1, AT5G20260, LARP1a, CSLG2, AT5G48060, MIR171c, BLH11, AT1G66060, MBD1, AT3G30335, AT5G34865, CHX10, PELPK2, AT2G39850, BLH3, AT5G25040, GPAT5, AT1G61105, AT4G10470, HA2,
AT3G28160, ARF4, AT1G31960, CXE20, ABCC10, AT1G20500, MES10, GDPD2, AT5G18970, AMY1, AT2G39040, CYP87A2, AT5G14370, AT5G45190, AT1G29140, UNE14, AT5G37210, NAC041, AT1G57650, AT5G24010, AT1G43781, AT5G13880, AT5G67390, JOSL, AT5G35200,
RECQ4B, AT4G15970, TBL41, AT1G53050, AT2G14200, AGP9, RABA2D, AT1G63870, AT2G25460, AT3G62270, APA1, ddf2, PIRL2, AUD1, AT4G12380, RUP2, AT5G44417, AT1G26690, AT4G15430, AT5G52055, AT2G16405, PMDH1, AT1G17160, G3Pp2, GRXS13,
AT3G07810, AT3G17580, AT5G06278, AT3G45510, AT1G28685, AT5G58300, NSH5, GAF1, GATA23, AT1G12938, AT5G28280, AT1G27595, AT2G47740, AT3G30160, AT1G77520, TPPH, DYL1, AT5G39540, MEE20, AT2G01034, TT10, AT2G35680, DRP4C, AT3G50620, AT2G43860,
RVE1, AT3G29050, MBD3, AT3G51250, AT4G39110, RD26, AT3G30280, CDC20.1, AT2G05910, AT5G61880, AT2G32070, CRY2, AT1G31670, AT1G69910, AT1G70500, LOG9, FBS3, PERK9, AT5G38100, AT5G07850, AT3G45120, CYP710A2, AT1G57630, AT3G18670, AT1G21630,
PUB23, AGP1, AT5G60060, PKT4, AT4G16920, ELF9, AT5G01881, AT1G53163, AT3G03680, AT4G00200, AT2G29360, GGPS6, TUB6, AT1G67270, AT3G21338, AT2G42560, AT1G16860, AT2G17110, AT5G38565, AT4G07510, AT3G14120, AT1G04030, AT4G29440, AT4G19370, AT2G32415,
AT3G31317, PIA1, AT4G24480, VPS24.2, AT1G71680, WRKY58, AT5G38020, AT5G43455, AT1G09880, ROPGEF4, AT2G10530, AT5G16700, AT1G34420, PLPB, AT3G58410, CYP89A7, AT5G05320, AT4G13100, AT2G23270, AT4G29450, LCB1, AT1G16760, AT1G28600, AT5G01200, TRM27,
AT5G16300, EXO70A2, AT1G69550, CYP81D5, TRM25, AT4G30650, AT3G42386, LCR18, HWS, PnsL1, AT1G49032, LOG4, AT3G24070, AT5G16286, CSLB01, AT5G38393, AT3G27230, AT2G33780, AT2G05760, BGLU41, AT1G05675, U3D, BGLU29, AT5G52980, AT3G25870,
CYP96A12, AT4G02650, AT3G19920, AT1G75090, AT2G40250, AT4G22820, ATCHR12, AT3G58220, AT1G74680, PDLP3, AT5G33050, AT5G22490, AT1G51900, AT5G41780, TCP10, AT4G13210, AT5G40450, RPS6, SPL9, SAUR19, AT2G10790, AT5G62360, AT5G29060, RLP49, AT4G27270,
AT2G12461, DML1, RAN1, AT3G53010, PGP1, PLL3, AT4G18000, AT5G51320, AT1G16680, DAZ2, AT5G56975, EXLA3, AT2G34350, AT5G19700, AT1G48250, ERH3, CESA9, AT5G34841, KNU, UMAMIT42, AT2G15580, CYP81G1, AT2G24945, AAP3, AT3G05390,
AT3G25510, ICE1, FAD2, AT5G25170, VAMP711, AT1G43020, PLA2-ALPHA, TCP4, AT2G13460, GGR, PDE345, SUP, RABA4B, AT1G61460, AT5G02940, AT2G45010, AT5G61290, AT1G44790, AT1G23130, AT3G27250, NAC058, AGL79, AT2G03667, emb2386, AT2G26800,
TIP5;1, NDB4, AT1G07560, AT2G40400, AT5G50190, PAD4, AT3G23390, SMB, AT1G15200, AT2G40620, BGAL1, AT2G33160, SKL1, BME3, GUS1, AT5G57710, AT1G77260, AT3G14710, PYR1, AT1G70430, AT4G08160, ACAT2, AT1G01660, AT3G48185, AT5G55950,
PP2-B11, LSH6, AT4G37860, AT3G03726, AT4G31520, ACO2, CPK18, TOP3A, AT5G13845, AT1G45238, CYP86A2, AT4G00780, AT5G37445, RSH1, AT3G16880, NAC049, TAFII59, AT5G02170, AT2G19100, AT2G21480, AT3G51220, AT2G40925, AT2G34020, BGLU42, AT2G37910,
AT1G69160, AT1G78990, AT5G27230, CYP94B2, AT1G74448, AT1G03620, AT3G05450, AT2G36815, AT1G47530, GSTU25, GLN1;4, AT1G77580, AT3G27965, AT1G20320, AT1G04570, AT2G23450, AT1G68735, PROPEP5, LOX5, AT2G38100, AT3G50180, C2, AT4G19980, OCT3, AT5G28050,
AT4G28480, AT1G68526, MMP, AT4G15630, AT3G06620, AT2G16530, AT2G19210, AT5G54460, AT1G20925, AT1G47300, AT1G80745, MIR777, AT4G05918, AT4G12334, AT2G25950, NIG, AT5G65220, AT3G25610, AT5G64010, AT2G45850, AT5G61620, AT1G59790, AT5G44550, AT5G23390, CYP71B3,
BIR6, AT5G19120, CPK20, AT4G34320, AT3G14595, AT3G33124, CPSF160, AT2G30942, AT4G01110, MEE14, GRP2B, AT5G66050, AT1G53610, RHA2A, BST1, RLP30, AT1G77750, AT3G61930, HSD5, MYB36, AT3G47180, AT2G40420, PP2-A11, AT4G14280, AT4G02320,
BBX12, DPL1, AT4G19610, AT1G36190, AT2G19290, RUG1, AT1G48745, HB4, RIC3, AT4G07730, AT1G75510, AT3G44765, AT1G48510, AT1G45545, CP12-2, AK-HSDH I, AT2G31800, AT1G06500, SNF7.1, XND1, BARS1, AT4G00300, AT4G01290, AT3G42714, XEG113,
AT1G62290, NAC075, AT1G56090, AT4G28670, AT3G58880, AT2G17477, AT4G05170, AT1G69790, THY-1, AT5G64490, AT5G10970, AT1G02380, VAP27-1, TXND9, AT5G65030, UBC16, AT1G29715, AT5G57070, AT1G03730, G18F, PUMP1, AT1G67590, AT5G24370, AT5G35935, ABCC4,
PTR2, AT5G05280, AT4G16550, CKL6, AT5G49780, AT4G22470, AT5G13810, AT3G26490, CBL2, AT3G18180, AT5G56452, AT1G22670, CB5-C, AT1G36933, FATB, AT1G50720, AT2G24310, AT4G11580, CEF, AT4G39420, VAG2, AT2G16586, EIN2, AT2G06025, PFA-DSP1,
AT2G45720, AT5G65300, ABCC2, AT1G14300, AT3G56060, AT1G09260, TPP2, AT5G46200, PP2-B2, AT5G08270, AT1G16515, AT5G25420, AT3G46700, AT1G03320, AT1G56120, STP12, FUC95A, AT1G76580, AT5G62730, SUC7, ABO1, EMB3126, GATL10, AT1G30590, GGPS2,
AT5G38210, AT4G16745, AT2G17710, AT1G62650, EMB1895, AT1G78640, bZIP3, AT5G39350, AT1G14240, AT3G22700, AT2G35430, AT5G24350, AT3G06880, NAC053, RR18, AT3G62370, AT3G48235, AT1G09870, GATL3, ADS1, AT2G42860, AT2G27730, AT1G28700, DFC, AT3G57790,
IAA18, AT4G35160, AT5G59732, COBL5, AT2G29070, ROPGEF7, AT5G05795, HSL1, CYP96A14P, AT1G23200, AT4G37022, AT4G13615, AT2G24340, AT1G61360, AT5G51470, AT3G57280, AT1G75290, FD, AT5G61890, AT2G37820, AT4G04460, AT3G06330, AT5G46105, AT2G36650, AT2G13240,
AT5G08390, MES9, AT3G06460, AT5G60190, AT2G31271, AT1G19620, AT4G39050, ORP1A, AT1G45688, AOX1A, EC1.4, TDX, AT2G24645, AT1G22750, DRP4D, AT4G10480, AT4G08280, GUS2, AT3G51360, AT1G23724, AT5G45085, AT3G49150, FAD8, 4CL5, AT4G06565,
HCF136, AT2G44410, AT5G53900, AT4G39610, PAO5, AT3G60957, FD1, AT1G14040, AT3G28610, AT5G66658, TIP2, AT1G19020, CAP1, IAA11, AT4G17610, AT2G31345, AT1G36070, WIH3, AT1G74360, AT1G69430, FBD1, HB-12, AT2G26130, AT1G76270, AT4G14190,
AT5G22530, AT2G18270, AT3G19240, SWEET10, AT3G52765, OPT5, AT3G28400, AT1G20740, MYB72, AT5G11660, MAP18, CIA2, AT4G01230, AT3G23245, AT5G09770, AT1G66690, AT5G24879, BRXL1, AT2G21300, AT1G31319, AT1G32910, AT5G15520, AT2G31410, FAP1, AT2G26850,
AT5G45275, AT1G30945, AT2G38350, ELC-Like, PFL, AT2G22795, AT2G33205, AT4G22066, AT2G29610, AT5G55893, RL5, AT1G61550, AT4G27640, HMA5, ChiC, AT5G10750, AT1G35360, AT3G28412, IOS1, MYB98, FLA1, AT5G28910, GLR2.8, HB-3, AT5G58840,
AT1G68780, AT4G18450, RER1B, AT1G27990, AT1G35350, YUC9, AT5G52780, AT1G14048, AT2G40745, SYP73, AT5G62900, AT5G57700, AT2G24560, AT3G23420, AT1G06990, NSP2, AT2G40230, AT4G24265, AT2G04590, AT2G12170, AT4G27480, AT4G19450, AT4G25870, AT3G19000, AT5G49770,
AT5G67460, AT1G58170, AT1G50870, AT1G71980, TIP3;1, AT1G47350, AT2G13230, AtMYB103, RALFL16, AT3G44090, ICK6, AT1G33020, MORF6, AT4G12740, GRP5, AT2G13580, AT1G31550, AT4G31460, scpl28, CDG1, AT3G14515, AT3G14250, AT1G63570, scpl33, HCA2,
AT1G03520, AT3G32893, AT3G28918, AT2G10220, AT3G50400, CIPK19, AT3G44380, AUF2, AT3G04270, AT3G21660, RWA3, AT1G53543, AT3G62097, TBL2, IQD30, AT1G20180, AT1G62130, ABCG33, FUM1, FUR1, RLT2, AT5G11480, AT3G19430, AT2G34270, FLA18,
AT2G39500, AT1G75280, AT3G12190, AT3G48060, AT4G00872, MAPKKK18, MLP-300B, AT4G05240, HSP70, AT1G26720, AT4G14480, AT3G25719, AT5G67385, AT1G63100, ABCG16, GGH3, AT4G39830, AT1G10090, KOR2, MAF5, AT1G71250, AT3G59350, AT5G22210, TPX2, AT3G45560,
AT3G29034, AT1G67850, AT1G19240, AT1G14210, OPT2, AT1G22230, AT1G32390, CES101, AT3G46710, AT1G55070, AT1G25370, AT3G46500, AT2G20298, MYB16, EDR2, AT1G19340, CYP76C4, AT1G27000, AT4G01735, SEF, ARI8, APL, HSFA9, AT4G30990, AT5G12420,
ARFA1D, SUVR4, AT1G02460, AT1G22600, LHCB2.3, AT5G43755, ATL3, AT2G45590, AT3G42837, SK15, ABCG29, BI1, AT5G24000, CML42, BR6OX2, AT2G30850, AT2G28080, RABG3E, TT5, AT1G13470, AT5G58720, AT3G22410, AT2G22210, AT5G36160, BRX-LIKE3,
AT5G64790, AT3G49510, AT5G41250, HB21, AT3G19410, AT3G28040, AT5G66670, AT3G59480, UBC10, NAC085, PRMT6, RLP39, AT1G01630, RBK1, HB34, AT5G26080, GUT15, AT1G75710, AT5G44345, TRM24, ACR3, MYB112, AT3G11300, AT5G39520, AT3G26782,
RPC14, AT1G72140, CYP71B9, XIF, AT3G20200, AT4G21950, PDS1, AT1G31310, AT3G04590, AT5G14510, AT3G33193, PHT3;2, VPS26A, AT2G18570, PLL2, AT3G49200, AT5G57570, CSLA02, AT4G37710, AT2G22960, AT5G65180, AT4G24175, NAC094, AT5G37450, AT1G33290,
AT3G58400, AT4G10010, AT1G50070, cPT9, AT1G23410, AT1G77680, AT5G22730, AT1G42130, PUB43, AT3G50295, MAP65-8, AT1G42480, AT4G19570, AT3G48840, AT3G58290, AT2G15128, AT5G29562, AT3G59710, PMT1, AT1G52560, F8H, NAC097, AT4G37850, AT4G14358, AT1G29580,
EMB1290, AT4G10070, AT5G48510, AT1G34680, RRA3, PGL5, AT5G53895, MYB76, PSK4, AT5G56850, FAF2, MEB2, TBL16, AT3G53810, AT1G30925, CIPK23, AT2G16380, AT2G41920, AT4G22900, JAC1, COB, AT4G31398, AT3G48240, AT5G16500, NAC007,
AT3G63510, AT4G03380, ATCHX1, NMT1, CYT1, AT4G29610, SFP1, PIF7, EDF3, AT5G19970, DFR, AGP19, SOT17, AT1G72270, AT5G40190, AT3G28705, AT5G02580, AT5G40880, AT5G36270, AT3G23090, AT4G36790, AT3G31365, AT5G19190, CYCB2;1, AT1G57810,
AT5G49280, GGT2, AT3G27550, AT5G05310, AT1G20490, AT4G29905, AT3G33131, RALFL19, AT3G12850, IP5PII, AT5G52050, AT5G35805, AT1G68820, AT1G22200, AGL87, AT5G01734, GH3.17, AT2G20720, AT2G27060, HA6, AT5G23510, AT5G38250, NCED2, CTF2B, cwINV4,
AT2G29820, AT1G21260, AT3G09085, AT5G13620, PPDK, AT4G23510, AT5G37460, RLP3, PIMT2, HDG4, SIG4, STY17, AT4G19112, GLR1.1, TPPI, AT3G19480, AFP3, AT5G21100, AT5G05070, scpl16, AT3G30390, AT2G38500, PERK10, AT3G16650, AT1G77480,
AT3G22133, AT5G49120, AT4G33900, CFM3A, AT5G28052, ckl12, AT1G79620, AT1G70380, MAK10, PR5, SCRL27, AT5G03620, AT1G64890, AT5G26160, IAA20, AT4G04393, MAP1D, AT2G07020, AT1G22470, AT5G46420, AT1G34050, AT3G12880, MC6, IPMI2, AT3G08762,
AT4G37080, AT3G45050, AGD15, AT4G09090, AT4G25310, AT1G36220, AT3G57400, AT5G60680, Hop3, AT5G11090, AT1G64270, AT5G49640, AT1G72640, NAC036, RPS4, AT4G04423, AT2G47670, AT1G05960, AT2G44430, AT4G27435, AT5G53590, AT4G30400, AT3G22104, WOX2, RLP2,
AT3G48745, scpl18, AT4G10895, AT5G07600, AT1G62090, AT5G38310, AT5G41310, ALA1, AT1G23030, AT2G44360, IMPA-8, AT5G43800, AT3G09830, AT4G02170, AT2G45940, AT5G12050, EICBP.B, CBF2, QUA1, ARI11, AT3G05905, DRT101, TPS21, AT1G21010, AT3G48760,
AT2G19090, PME5, PDF1.2c, AT5G42960, AT5G54820, CHX6A, AT3G32897, HB23, AT1G13970, AT1G13360, AT2G21640, MRE11, AT2G11640, ATBET12, RLP20, AT1G50220, IRX6, AT4G04820, AT1G69680, KOB1, AT5G58980, AT5G28310, TLP4, XYL1, AGL23,
AT1G58602, FLS6, AT3G62620, AT3G28925, MIR426, AT4G09950, AT3G46720, AT1G44830, CEP2, AT5G29560, AT3G58250, RABH1c, AT4G31980, AT1G09110, AT4G03965, AT4G08910, RCK, UGE5, HCD1, AT2G40350, AT2G16367, AT2G04510, AT5G65533, AT4G36610, AT3G11740,
OPT6, SVB, AT3G59068, AT3G01660, AT3G29760, AT3G28540, AT1G01725, GIP1, AT1G68552, AT1G28030, AT5G46580, AT1G26730, AT2G05730, AT3G51870, AT5G20080, AT4G39530, AT2G46940, AT5G19540, AT4G00236, CSLB06, RUS6, AT5G48690, AT3G03773, AT2G16010, FMO GS-OX4,
AT1G36630, AIB, cdc2cAt, AT1G01453, AGL97, AT5G58784, AT3G20280, emb1381, AT1G19710, AT2G30380, AT3G56277, AT5G64030, AT1G14780, HT1, GLP4, ARG1, CYP98A9, AT3G61560, AT1G55265, AT3G50651, RBP-DR1, AT1G51670, ABCB19, MAN1, AT5G57340,
HEMA3, AT3G45750, DBR1, PMZ, AT3G29772, AT1G61740, AT1G18980, AT5G53010, NAKR1, UCC2, GASA2, AT2G34540, AT1G51860, LSU2, AT5G22090, AT3G56580, BPM1, AT2G45730, OBE2, AT2G32235, PUM18, AT3G14395, FIM1, AT2G09870, AT1G74940,
LCR, TRFL9, SKU5, AT5G61720, AT1G27285, UGT76C1, WRKY49, RD22, NPQ4, AT1G63205, DYT1, RSL4, AT1G30190, CYP86A4, MSL5, C4H, TTN5, AT3G28270, AT1G06900, 3BETAHSD/D1, OEP16-1, AT5G57460, CRK30, AT3G08530, ROPGEF10,
CSLD6, LCR31, AT2G40990, AT3G53190, AT2G15830, CYP81D11, BGAL8, AT2G46494, AT3G18840, AT1G43666, PFD6, AT3G05990, AT4G19440, AT1G20810, AT5G25930, GOX2, AT2G37840, AT5G48500, KRP2, SAG13, ALPHA-SNAP1, THH1, MYB40, AT3G05470, PUM15,
ORP3C, AT2G36700, CP1, NHX4, HOL3, AT5G52480, CYP78A6, RLM3, CB5-E, ZFN2, AT1G32860, AT4G13120, AT5G39960, AT1G19086, OCT1, CINV1, AT5G57080, AT1G65170, BOR5, AT4G04750, UGT73C2, AT3G42556, AT1G11145, AT5G55110, PP2-B5,
AT1G29720, AT4G27300, GPAT4, IRX15, ADAP, AT4G24430, ILP1, CZF1, UMAMIT3, ATPXG2, AT1G30130, AT3G09930, AT1G53010, AT1G18191, AT4G17990, AT5G41110, AT3G10575, ABI4, AT1G21330, ARI12, NPC4, AT1G75800, DEAR2, AT5G64690, FAH1
